ChIP_SOX17_20123909
Homo sapiens, Harmonizome dataset ESCAPE Omics Signatures of Genes and Proteins for Stem Cells

Study: PMID:20123909
Set type: PubMedID
Association: gene-PubMedID associations by PubMedID of publication reporting gene signature
Measurement: association by data aggregation

Genes (1607):
ZFP69, MRPL52, TSN, PSMG2, SPMIP9, SELENOS, ATP5F1B, MYCN, BRIX1, TSSK6, ZBED3, FRAT2, RBM5, KHDRBS3, MAPK10, TNFRSF19, FAM78B, FMC1, ALDH18A1, CALCOCO2, TMEM245, LEPROTL1, CDKN2B, ADGRB3, C1orf116,
PTP4A1, TEFM, PPP2R5C, SP1, CDHR3, CDC20, EXOSC8, ADM, PHACTR4, KAT7, SRF, SCNN1G, CC2D1B, CBX3, ZBTB7B, MACO1, GCSH, PPP2R2B, ADCK2, OXA1L, ZFP91, BTF3L4, GID8, PRDM1, TTC9C,
IGBP1, GPAM, MARCHF10, ZCRB1, PTP4A2, AAMDC, OR4K15, PRND, FAM135A, MFAP3L, CFAP418, PHYKPL, IL34, AGO1, DCN, PTMA, C2CD5, DGKE, NOCT, PAN2, HCFC1, DYNC2I2, KATNA1, SMAD2, PFDN6,
TOMM40L, RBM4B, ST8SIA4, RNF7, NCBP1, SUCLG2, CWF19L2, SOX9, C1QTNF2, TSLIG3B, LRRC41, ESD, FXYD2, STEAP3, IRAK1BP1, PLEK2, TMEM41B, CMTR1, LRRC8B, ANGEL2, ALDH1L2, TP53BP1, ZNF608, SUMO2, VIT,
ADAMTS18, FKTN, KIF1A, JAM2, CHRND, C20orf96, SKA2, WDR13, TBX20, WDHD1, SUPT3H, ZNF524, H2AC12, SOX2, MTSS1, ANKRD1, ECH1, DDX47, PKM, DESI1, EPRS1, RHBDD1, FOS, ANKLE2, RSPO2,
SPRED1, RBM41, BCL2L11, MRPL21, PARP2, CXCL9, HSCB, ZNRD2, PREPL, ZMAT2, CALHM2, KLF6, VWC2, CD302, SLC30A2, SAP130, ATP2A2, CSDE1, VPS33B, BTRC, MYH9, JARID2, TLR3, DCST1, FOXO1,
SSBP3, CAB39, GPR139, LLGL1, TJP2, MECP2, ARID3B, RPL41, TIMM10B, ACSL4, IRAK3, TMEM151B, TCFL5, SCGN, AARS1, TMEM63A, SFSWAP, TBL1XR1, DENND1A, KLF4, RALGPS2, AACS, DNAJA3, GTF3C6, ERAL1,
NUP88, RRP15, TP53BP2, PEX16, KCTD5, SLCO5A1, PTPN14, HYAL1, EOMES, SIDT1, CABS1, EEF1G, MMD, PCDH18, MPHOSPH8, UBE3A, EIF4ENIF1, SOCS5, SOBP, OR5AU1, SERPINB13, PIP4K2B, GAPT, ADIPOR2, EPC1,
FGL2, RPF2, UBR2, FIG4, POR, ANKRD37, GLRA4, INTS8, TCEAL8, ADH7, QKI, SLC16A9, ARPC5, SLMAP, NOP2, BASP1, AKAP10, PLEKHA1, MEF2C, BOLA1, CDYL, NAMPT, MLANA, DYNLT2B, UBASH3B,
PLK2, MTARC2, DRAM2, NAA60, ZBTB6, RNF122, HIPK1, DDC, C9, EPHA5, FKBP2, ALDH7A1, RFC1, MRPL24, SAFB2, CNOT8, JUNB, LRATD2, ARID3A, ADGRG7, C1orf174, SAMD7, CPLX1, AKR1D1, THAP12,
ERCC4, CD24, COPS3, SLC44A3, ANAPC7, CCIN, SACS, RAB2A, GPX1, WARS1, CACNB2, BAG6, SPP1, GNE, CCR2, PPP2R3C, FERMT2, MCM8, PCDH8, SLC30A9, TCF3, EDN1, FGF18, CSF2RBP1, PRG3,
HINT1, GRIK4, MCM5, PRKAA1, USP5, IFI30, DHX8, COL4A1, STAT6, PHLDB2, UBE2W, HSPA9, ADAM10, THBS2, MARS1, TMSB10, MSRA, HELT, ADH5, LSM2, NUCB1, DEDD, DCBLD2, BTG2, TAS2R13,
MYBL2, MAP1LC3B, NFAT5, ENC1, RNPC3, HLX, RPS10, CAMK2D, TRIM33, PIGK, CYTH2, KCND1, RBM39, PPP2R2D, SERPINC1, PHC1, PTPN20, DIDO1, KLHL27, FREM2, ARL5B, BRCA2, CNKSR3, PTPRT, NPFF,
SFR1, SZRD1, CELF1, SON, MBTPS1, EIF6, TCOF1, PRP4K, ENSA, RYBP, OR11L1, CAPNS1, CTBP2, ZNF878, PTCD3, AMACR, C2orf76, DHCR7, SERINC1, PANK4, MED1, TOR1A, IL1RN, MMAA, CNIH1,
HS3ST1, BLTP3B, ROPN1L, TMEM178A, PDIK1L, COL6A1, EIF4EBP1, NKAIN3, TOP2A, TRMO, DDX19B, FAM91A1, SLX4IP, TACSTD2, RPS27, ETF1, AXIN2, ITGAV, HS2ST1, DNAAF6, ZNF385B, FAF2, STK38, ZNF248, SAXO6,
GRPEL2, TARS2, DRC3, SIM1, RIGI, CDKL3, TMED1, NUP153, MTFR1L, CREB1, SEC62, GLUD1, NQO1, PRR14, HK3, H1-10, SMAP1, KAT14, PDE3A, NEO1, NIPAL4, AKIP1, EVX1, TRMT11, METTL2A,
ABHD11, ANKRD46, USP38, SPINK14, CD46, ZNF93, ACTRT3, NUP155, OSBPL8, LARGE1, AP4S1, SIAH1, COL26A1, SLC15A4, XIRP2, NLGN3, IFITM5, FTSJ3, ISCA1, TLNRD1, CTBS, TTC1, SNAPC1, FAM110B, SPOUT1,
INO80C, PPFIA3, MATR3, HDHD2, NUP160, FRMD4B, HSP90AB1, TNPO1, REST, DYNLL2, NEDD1, CHST15, PHF19, UBA52, MPHOSPH6, ADAM21, STMN3, CCR4, CDIN1, MS4A8, DDX5, HELLS, MARCKS, AKAP8L, NCKAP5L,
QRICH2, SOSTDC1, COPS4, RPS13, DYNC1LI1, GAD1, FGF7, BPHL, HROB, CFAP299, NUP93, ASXL1, F13B, DSCC1, ZFHX3, CHRNB4, FGFR1, METTL3, DMBX1, ZFP42, GNA14, PPDPF, DLGAP1, SFRP2, FRMD6,
STARD4, NPY1R, ZFR2, MAP2K5, IL12A, PDE9A, FHOD1, PTGFRN, AP1G1, RGS1, RPLP2, PSMB5, PGR, TMEM229A, CEP170B, FANCC, IST1, TNS4, IL17D, PHF12, MUC6, ASB1, PLA2G2E, ADCY10, ZC3H11A,
RYR2, GPX4, STX19, CTBP1, RPL24, ELAPOR1, NT5M, ARTN, KRT14, NOP58, KATNAL2, ZNF706, PPM1D, PRKG1, SLC39A4, PLCXD1, PDSS2, LSM14A, TAS2R14, TWIST2, CELSR3, RBPJ, POLR2D, TNRC18, BCL2L14,
FANCB, RPS9, BMAL2, ZNF546, RANBP6, PPP4C, SP5, TACC1, OCLN, FASTKD2, HAX1, SPN, ZMYM2, ZNF397, VAT1L, TNIP1, ZFP37, FABP4, ADD1, RCC1, EIF2B2, DMRT3, RPS29, ZNF143, TTC8,
H2BC17, CYRIA, JPT1, BMPER, EIF4A1, SMTN, ASNS, HP1BP3, GRIA2, EEA1, HNRNPH1, AIP, SH3BP5L, TAF11, ETV4, AOX1, FANCL, DDX11, GBP2, IRX5, NR1I3, CYTH1, PLD1, DUSP12, UBE2T,
PARM1, RXYLT1, USP53, C19orf47, NR4A1, RPL7, DCAF12L2, HOXC9, TFAP4, KRTAP5-1, ATP13A5, FARSA, NPR1, UBP1, B9D1, SLC41A1, PMFBP1, KL, HUS1, CD47, RAB33A, CNNM2, TRIM44, CLMB, CDK17,
TSC2, SPHKAP, FEM1C, TRAPPC4, TMEM87A, TMEM53, TMEM185A, TRMT1L, EIF2AK1, EMG1, MATCAP1, TRIL, HSP90AA1, DDIT4L, IL36G, IFITM2, FOXE1, SLC33A1, IGSF6, SLC20A1, MEIS1, ZNF25, DCAF1, HNRNPA1, ATP6V1E2,
CNOT11, DICER1, RPA2, IER2, HIPK2, GPHN, C1orf35, IFI44L, CAMK1D, GRAMD1A, TJP1, GTF2I, FAM181B, OR2K2, SCRIB, VPS33A, NFE2L1, RBM45, GPC5, PDLIM7, MRPL51, ADAMTS17, CPNE3, NUP98, MRPL23,
PPIL3, F2R, PXYLP1, PRDX3, COX20, ATN1, SLC4A9, RPS3A, PRELID3B, KIF1B, PDE12, MAPK1IP1L, LEMD2, MYF6, MRPS33, CLNS1A, DDX25, HNRNPL, CD38, UBLCP1, HCCS, TAS2R60, TYW2, ERCC2, HACD2,
GRHL2, SNX4, STAU1, HDAC4, ERH, CEP72, H2BC14, TRIM66, HEXIM1, CNPY3, CAP2, KLF12, GALK2, DAD1, TRIM52, PPP1R3B, RPL36AL, MRPL47, CLN3, OMA1, PCYT1A, GPATCH4, LANCL2, MOV10, MYD88,
EVA1A, PATZ1, PTPN3, CDK19, ATXN7L2, SLC8A1, GALK1, COX7C, CREB3L2, GALNT11, METTL5, MNAT1, SEC61G, DTYMK, NMNAT3, FMO4, WDPCP, ACYP1, MAST2, AKT1S1, SCRN2, PAFAH1B3, LONRF2, ATP6AP2, TCP11L1,
PSMA3, C1orf21, MMP16, CDKAL1, ZNF286A, FAM13C, ADRA1B, MAST1, WBP1L, NCALD, H2AC8, PPM1B, RXFP3, SUDS3, SH3GL3, SLCO3A1, ITGA8, KLHL2, FEM1A, EMB, CSNK1A1, TBC1D7, PCDH17, DDIT4, FGF9,
MSX2, RNF182, FGFBP1, TUBGCP5, RANBP2, DUSP16, CLIC6, ZBTB20, MKRN3, CRYBA2, SLC35H1, FANCG, OTX2, PNMA8A, ATG101, OPN5, CDKN2D, BUB3, DPAGT1, CHD6, MAMSTR, WSB1, CXXC1, CAST, EFNB2,
WDR26, GPX8, MSL1, CDCA2, YWHAE, FRAS1, ARHGAP4, PPP1R3F, SERTM1, ESM1, STAR, MRC1, TAL1, OSR1, TMEM40, PDCD2, PXN, HEATR3, LTC4S, AKAP12, ALG12, NR3C1, HINT3, H3-3B, TBX6,
ATRX, BNIP3L, DKKL1, CEP120, ENO1, SFMBT2, CISH, TCF7L2, SSU72, ARHGEF12, CDK20, COL23A1, TRNT1, RPS19, KNG1, PLEKHM3, H2BC27P, IRF7, FBXW2, VPS26C, JPH1, ARRDC3, CENPO, GNG3, OR6K6,
DHX38, TRAIP, NUP35, RPUSD4, UBC, PDE1A, OARD1, GLRA2, MAEA, DYNC1I1, HYAL2, ELP3, CDC5L, SPATA31G1, RPL11, OR2M3, CHEK1, ARHGAP22, ZMYND8, SMIM15, DDX31, SLC31A1, ABCD4, KLK13, AMOT,
TBX18, MME, SNX30, PRMT8, OFD1, PNN, SPACA1, PIK3R1, CWC27, ANXA10, FOXRED1, ACAP2, ZNF445, IRF3, MBD1, PPP1R10, CDC25C, SLC2A4, CDK6, SFTPD, PIGF, RBM17, IL6, BZW1, ABR,
ABCC10, SLC16A4, ZRANB2, SDHA, CASP7, CST5, HUWE1, MAP2K7, PDGFA, GSTA3, SLC38A1, TNC, CPEB4, RAPSN, RABL3, MFAP1, OR1J1, ING4, KCNA6, RO60, ERCC5, HOXA7, RHOF, NSF, TNNT3,
PGGT1B, C7orf25, RELT, PRSS16, NDC80, UBE2J1, TMEM128, SLC25A36, ALPG, CNOT4, BANF1, SLC19A2, CCN1, CDK14, MTPAP, SLC36A4, FRAT1, PLP2, YAP1, TAPT1, MUC13, ALG14, IGF2BP1, MAP3K9, SERINC5,
EAF2, TXLNG, SEC14L2, PDGFD, TRIM40, PCSK1, VPS35L, TNFAIP1, SLC66A2, CYP26A1, ACLY, ITGA2B, ALG3, TNKS, COX18, PEX3, ANAPC13, TBC1D19, NGLY1, PSMB7, H2BC1, SYT6, KPNA4, ADCY2, LURAP1L,
MYO10, ELOVL4, TSPAN7, CD2, TMEM64, FURIN, MBOAT2, CCT6B, GABPB1, PTBP1, CSRP1, SF3B3, XCR1, CENPU, UBXN2A, PCMTD2, AKR1A1, EIF5B, MAGT1, PRXL2C, ACTR3B, PLEKHH2, HLF, BAG2, RAB4A,
FOXO3, RAB8A, CRYZL1, KIF27, INTS10, CRYGD, RUNX1T1, ADAMTS16, REL, SHMT1, DNAJB6, UBN1, CAB39L, SOX13, HSP90B1, OS9, FKBP3, SSR3, MRPL27, CSTF2T, IZUMO4, HDLBP, G2E3, RBM7, ARHGAP28,
SSR4, VPS11, SORT1, CDC73, STEAP4, OR7G1, RASSF6, HSPA14, PLIN2, VMA22, CKS1B, GRM1, ZNF729, HSPA5, BTBD9, KCNJ2, ATP5MC2, TOPORS, SYNCRIP, MAVS, RPP30, SAV1, DVL2, SREK1, FGFR2,
ELF3, EIF3A, C16orf90, SEC23IP, CKS2, HECA, COL12A1, RFTN1, USP15, TPH1, WDR59, AKAP19, NCSTN, CORO6, TEX15, GLIS1, H2BC11, OR13D1, TCF20, PLK4, COL9A3, CD300LG, TOPBP1, SLC11A2, CIMAP1D,
MED25, GMPPB, ZKSCAN3, MAGEB1, RAB7A, TMEM216, TMEM94, HTR5A, INSM1, CDK5RAP2, C3AR1, OR8D2, OSGEPL1, YDJC, NT5DC3, OTUD7A, CTC1, DHX57, F11, KLF7, SLC38A2, PRKACB, ZNF689, OSTF1, EEF2K,
DUSP6, ISY1-RAB43, KDF1, TIMM9, COX6C, KIF2A, TMTC2, FBXL19, NDP, RPLP0, PTPRD, TBC1D2B, PUDP, KHNYN, TOX4, CRTC1, HNRNPLL, SLC10A7, SNX25, PARP14, RPL22L1, ELAVL2, SMURF1, TSEN2, ABHD17B,
PIK3C2A, FASLG, PHTF2, CES4A, DST, EPHX4, SPECC1, ITFG1, ATG2B, DNMBP, C5orf22, DHRS1, MASTL, GRM8, GOLPH3, MADD, NAPB, PSMB6, RRP1B, H4C3, VHL, TMEM131, SH3GLB1, PTEN, APBA2,
EMILIN2, SLC35A5, SLC19A1, LMBR1L, RCC1L, CTF1, TM9SF4, NASP, NR2E1, NFATC4, PNPLA6, PEF1, RPL18, CAPRIN1, CCN2, SPIDR, FDX1, MAGEB18, FRMD8, ERLIN1, REPS2, CCL24, GLRX5, HOXB6, ANKRD39,
SLCO4C1, EFNA5, SDF4, ZBTB37, CDKN2AIP, SENP1, IKZF2, GPR85, EWSR1, H4C9, MXD4, PNRC1, CENPL, MTCH1, GNGT1, ARL2BP, MAK16, ARHGAP11A, TSPAN9, RRM1, MRFAP1, TOP3A, MKRN1, SCD, TMEM50B,
PCGF5, FRYL, PSD4, RNASE9, OTX1, LDHB, EXT1, HNRNPA2B1, FHIT, NUDT4, POFUT3, SIGLEC10, UBAP1, SLC35B4, PCIF1, H4C14, BRF1, POT1, TLCD3A, ATF1, SYN3, PSMD2, EIF2S1, C1orf74, GSC,
VSTM5, RIPK4, RNF11, PIEZO2, MORC2, AJUBA, MAEL, ATXN2L, GLRX3, ZBTB24, PCDHGC4, NOSIP, ALX3, MUC5AC, HRH2, GOLM1, FOXB1, UCHL3, CYP39A1, ANK3, FAAP100, TRAF4, TMEM171, PARP1, CDC45,
RPTN, NOP10, SIPA1L1, NKX3-2, RAB11A, GNG12, PSMB1, IFT56, HNF1B, WASF3, GALNT7, NFYC, OGT, FAM53C, HS6ST2, CCDC174, ADGRF1, PGAP6, MIS18BP1, ARSB, RAB27A, PPL, MKX, GKN1, MED11,
TTN, RAB5A, PCK2, C12orf57, CFL1, HTR1F, SLC25A3, COG3, SNX11, KRR1, ACAP3, CNPY2, MCCC1, RBMX, GTF2A2, TPGS1, EGLN2, CACNG3, MRPS10, ALDOC, RPL3, GADD45A, NLGN1, ISL2, NDUFC2,
DENND2C, FGFBP3, LRRC40, SIX3, SLC6A19, PRKCSH, IPO5, BCLAF1, CCDC34, DEFB127, SYT3, SEC61A2, RCAN2, TMEM26, STT3B, DPF2, AGFG1, ADGRG4, SLC13A2, MANF, ZC3H8, RNASE1, MCTS2, FBXO38, MTMR12,
NOTCH1, ALDH1A2, ATOX1, GSTM1, TPP2, EGLN1, SMAD4, UTP14C, NEDD4, OR4B1, PFN2, OR4D11, TMC1, KLF13, TFG, SRPK3, ZSWIM1, SAG, MAP3K3, HIBADH, KDM6B, TEKT1, SMAD6, SNAI3, SINHCAF,
RCHY1, DEMA1, BCL9L, DHRS7, ATP7B, MB21D2, EPN2, AFAP1L1, SNU13, CCDC124, KRTAP3-2, ERAS, CALD1, GMPR2, KCTD8, PTOV1, CHM, SUPT5H, CAMLG, API5, TNFAIP3, IQSEC3, LRRC4C, WDR83, PGS1,
PRPF18, KNSTRN, UFC1, MAGI3, FBXL20, SOX30, SENP6, CENPQ, ADNP, NDRG3, SMARCAL1, SPRYD4, AP2M1, EPHB3, CABLES1, STX6, KCND3, MPDU1, SH2B1, CHAF1B, FGB, CCDC186, TM9SF3, PNRC2, FAT4,
CHCHD3, DPH3, IFRD1, POLG2, NPY, NUDCD2, EIF5A2, THRB, USF1, TRAK1, SLC45A1, SDF2, EDEM3, ARRB2, TXNDC15, NRF1, KHDC4, JADE1, RPS3, IRX6, DHX36, ZNF280B, AMER2, LYRM1, NDUFB9,
STIMATE, CMKLR2, PRR11, NBN, STAMBPL1, TNFRSF8, RPL23, SRSF7, TTC33, KRT86, ABCF2, SOCS2, VTA1, GNAS, PRKDC, LRRC55, ARID5B, PARD3, PCBP1, METTL17, CASD1, IGF1, TCIM, H4C6, RABIF,
THBS1, TFAP2A, DDHD1, HYPK, DSN1, DLX1, SLC25A5, OR2H2, THAP1, TMEM179B, TIFA, NOL11, BCAR1, CIBAR1, LIN7B, P2RY1, HYKK, BEND5, MPC2, AAAS, USP27X, PPP1CA, TMEM144, IL12B, NTN4,
UACA, NUFIP2, SRSF3, RPL31, ZFYVE1, RAB3C, UBAP2L, TBCE, MRPL38, STRN4, MRPL11, PTPN21, HSPA8, ZNF830, GC, NELFA, FSCN1, FIGNL1, ENPP2, SNX9, HEG1, G3BP2, UBE2A, AFG3L1P, KCNK13,
RMI1, CFAP53, ADORA3, INCA1, JCHAIN, CIMAP3, POC5, LAMA1, PHC3, EPS8, ZHX1, ADISSP, RAI14, MCMBP, H2BC6, FAM20B, ARIH2, PKDREJ, APLF, CD48, GDI1, AMD1P2, HDAC9, COPS5, MESD,
OR5P3, SMIM7, TRDMT1, ZBTB2, STOML2, ZFAT, NOX3, GAS2, EXOSC2, ZNF208, GCNT1, ERCC1, CPLX3, TMED10, HCLS1, RP2, MYO1G, STOML1, GSTA4, MYL12A, KLKB1, ZSWIM2, PIP4K2A, LRRTM3, NONO,
UIMC1, RPUSD2, C18orf32, TNFRSF18, MAP3K7, PHF21A, CFDP1, PEX10, XPO7, SFPQ, COA7, NABP2, TRAPPC13, SERTAD3, SPRYD7, CHD1L, DSE, PLPP7, NIPA2, TIPARP, UQCRH, TMEM177, COQ3, HOMER2, SPAG1,
ATP5MC3, VPS13A, ZFPL1, LAMC1, TXLNA, DUSP4, PCDHGB7, GIT2, BNIP1, CHST9, PITX2, TBC1D15, CDR2, PTGR2, SNAPC5, ATG13, UFM1, H3C7, DDX3X, YWHAG, ORC5, MTHFD1, DNAI7, MAPT, DCX,
DPH1, GABPB2, CRADD, ZBTB14, COA5, UQCC2, CBLL1, IGSF8, PIPOX, SHISAL2B, RBMS1, OR5K1, EFEMP1, SIRT2, H2AX, BCL9, MSH2, ZIK1, HADHA, BAG4, JPH4, TUBA3C, PELO, MORF4L1, LPP,
RRAS, NTRK3, NRP1, ATAD5, PPHLN1, BBS5, LRCH4
